GO term: RNA 3'-end processing
Species: Xenopus tropicalis
Database: Gene Ontology annotations
Description: Any process involved in forming the mature 3' end of an RNA molecule.
Identifier: GO:0031123
Synonyms: RNA 3' end processing
Parent terms: is a RNA processing
Child terms with annotated genes: mitochondrial RNA 3'-end processing (3); mRNA 3'-end processing (40); rRNA 3'-end processing (13); sno(s)RNA 3'-end processing (9); snRNA 3'-end processing (20); tRNA 3'-end processing (2); regulatory ncRNA 3'-end processing (1)
Aspect: biological process
Evidence codes: IBA biological aspect of ancestor; IEA electronic annotation

Genes annotated directly (2):
- papola (poly(A) polymerase alpha): acts upstream of or within, IEA
- papolg (poly(A) polymerase gamma): acts upstream of or within, IEA

Genes annotated directly: involved in, IBA (8):
cstf3, tent4b, LOC116410384, LOC108645362, LOC100496477, LOC100491871, LOC100493745, LOC108647437

Further genes annotated to more specific terms (71):
clp1, cpsf2, cpsf3, cpsf4, cpsf4l, cpsf6, cpsf7, cstf1, cstf2, cstf3l, dkc1, eri1, eri2, eri3, exosc10, exosc2, exosc3, exosc4, exosc5, exosc6, exosc7, exosc8, exosc9, fbl, fip1l1,
gcnt4, ints1, ints12, ints2, ints5, ints6, ints6l, ints7, ints8, ints9, larp7, LOC100487104, LOC101734659, LOC101735090, LOC105947167, LOC105947458, LOC105948070, LOC108648826, LOC116406640, LOC116406745, LOC116410379, lsm10, lsm11, mtpap, nudt21,
pabpn1, parn, pcf11, pnpt1, ptcd1, rexo5, rprd1a, rprd1b, rprd2, rps21, slbp, ssu72, supv3l1, tent2, toe1, trnt1, usb1, wdr33, wdr53, XB5934250, XB5939409
